# Selective IgA deficiency

Organism: Homo sapiens
Source: Enrichr library Rare Diseases GeneRIF Gene Lists
Set type: genes associated with a disease
Resource: https://www.ncbi.nlm.nih.gov/gene/about-generif

Genes (21):
- IFIH1 (interferon induced with helicase C domain 1)
- PRDM1 (PR/SET domain 1)
- C3 (complement C3)
- MSH5 (mutS homolog 5)
- HLA-B (major histocompatibility complex, class I, B)
- TGFBR1 (transforming growth factor beta receptor 1)
- IL2RA (interleukin 2 receptor subunit alpha)
- HLA-DQA1 (major histocompatibility complex, class II, DQ alpha 1)
- HLA-A (major histocompatibility complex, class I, A)
- XBP1 (X-box binding protein 1)
- CD14 (CD14 molecule)
- IGHA1 (immunoglobulin heavy constant alpha 1)
- HLA-DRB1 (major histocompatibility complex, class II, DR beta 1)
- HLA-DQB1 (major histocompatibility complex, class II, DQ beta 1)
- ABHD2 (abhydrolase domain containing 2, acylglycerol lipase)
- CLEC16A (C-type lectin domain containing 16A)
- IL10 (interleukin 10)
- TGFBR2 (transforming growth factor beta receptor 2)
- AICDA (activation induced cytidine deaminase)
- TNFRSF13B (TNF receptor superfamily member 13B)
- IL6 (interleukin 6)
